# PD011491

Organism: Homo sapiens
Source: Probes & Drugs

Targets (5):
- MAPT (microtubule associated protein tau): biochemical pActivity 5.2
- KDM4E (lysine demethylase 4E): biochemical pActivity 4.5
- KMT2A (lysine methyltransferase 2A): biochemical pActivity 4.4
- ALDH1A1 (aldehyde dehydrogenase 1 family member A1): biochemical pActivity 4.6
- MEN1 (menin 1): biochemical pActivity 4.4
